Protein arginine methyltransferase 7 (PRMT7)
Therapeutic Target Database, literature-reported target

Gene: PRMT7
Synonyms: Protein arginine N-methyltransferase 7; KIAA1933; Histone-arginine N-methyltransferase PRMT7; [Myelin basic protein]-arginine N-methyltransferase PRMT7
EC number: EC 2.1.1.321
Function: Arginine methyltransferase that can both catalyze the formation of omega-N monomethylarginine (MMA) and symmetrical dimethylarginine (sDMA), with a preference for the formation of MMA. Specifically mediates the symmetrical dimethylation of arginine residues in the small nuclear ribonucleoproteins Sm D1 (SNRPD1) and Sm D3 (SNRPD3); such methylation being required for the assembly and biogenesis of snRNP core particles. Specifically mediates the symmetric dimethylation of histone H4 'Arg-3' to form H4R3me2s. Plays a role in gene imprinting by being recruited by CTCFL at the H19 imprinted control region (ICR) and methylating histone H4 to form H4R3me2s, possibly leading to recruit DNA methyltransferases at these sites. May also play a role in embryonic stem cell (ESC) pluripotency. Also able to mediate the arginine methylation of histone H2A and myelin basic protein (MBP) in vitro; the relevance of such results is however unclear in vivo.

Drugs by highest clinical status
Investigative: DS-437 (inhibitor)
